Organism: Homo sapiens
Source: Harmonizome dataset PFOCR Pathway Figure Associations 2023
Set type: pathway

Genes (7):
- PDGFRA (platelet derived growth factor receptor alpha)
- CD4 (CD4 molecule)
- HIF1A (hypoxia inducible factor 1 subunit alpha)
- MMP9 (matrix metallopeptidase 9)
- MMP2 (matrix metallopeptidase 2)
- FOXP3 (forkhead box P3)
- GSK3B (glycogen synthase kinase 3 beta)

Gene set: PMC3214144__F1
HCMV promotes GBM pathogenesis (Pathway Figure Optical Character Recognition, )
Study: PMC3214144
Link: https://pfocr.wikipathways.org/figures/PMC3214144__F1.html
